Organism: Homo sapiens
Source: MSigDB 2026.2.Hs, GO biological process

Members (12):
CACNA1H, CRHBP, CYP11B1, CYP11B2, DLG2, DLG4, KCNJ10, NEK7, NPTX1, SLC12A2, SOD1, STK39

Set: GOBP_CELLULAR_RESPONSE_TO_POTASSIUM_ION
cellular response to potassium ion
Exact source: GO:0035865
